# regulation of cell cycle phase transition (GO:1901987)

Organism: Caenorhabditis elegans
Source: WormEnrichr library GO Biological Process AutoRIF Predicted zscore
Set type: genes predicted for the term from their co-expression with genes already linked to it

Genes (200):
lotr-1 ife-3 T24D1.3 puf-5 hrde-1 deps-1 efa-6 tbcd-1 memi-3 slfl-5 pgap-1 dgtr-1 tbc-2 puf-6 glh-2 npp-7 F45F2.10 gls-1 gldi-5 puf-7 F31F6.2 T07C4.3 cgh-1 inpp-4B sun-1
K11H3.8 F31F6.1 chs-1 gfat-1 R04D3.3 larp-5 perm-1 nos-1 ifet-1 ptr-2 acly-2 sqv-1 abi-1 F31F6.3 C01F1.6 T10C6.7 rskn-1 gld-3 Y56A3A.16 egg-5 plk-3 cpar-1 acs-4 sumv-1 aka-1
F43D2.2 uba-1 M106.2 gon-14 wee-1.3 tcc-1 hop-1 F33E11.3 meg-1 cey-3 Y75B12B.1 wago-4 puf-11 cpg-1 pod-1 car-1 C50B6.3 memi-2 spn-4 cpg-3 F23D12.2 oma-2 rnp-8 xnd-1 npp-14
sup-17 puf-3 pygl-1 gla-3 H04D03.2 maph-1.2 mre-11 T19B4.5 ima-2 cdc-25.1 memi-1 dab-1 cbd-1 mrp-7 C27D9.1 K04C1.5 wago-1 usip-1 nefr-1 gyg-2 puf-10 marc-3 egg-3 ent-5 oops-1
zwl-1 gfat-2 hpo-40 Y65A5A.2 rde-3 apx-1 sel-5 mex-6 acs-13 usp-4 hrpk-1 kca-1 orc-1 egg-2 tdc-1 F54E12.2 egg-6 ima-1 Y41D4B.4 gtbp-1 bath-40 C14B1.7 rpn-1 cyb-2.2 samp-1
daz-1 parp-1 C50E3.5 cpb-3 F56C9.10 gld-4 cyp-31A3 mex-1 dagl-2 klc-1 npp-9 ptc-1 cdt-2 mrp-4 D1044.6 pold-1 mip-2 pup-2 wdr-5.3 rga-3 rme-2 K09E3.7 T01C3.3 snpc-1.2 Y59A8B.21
F56C9.6 cyp-31A2 sep-1 elli-1 sqv-5 T22D1.5 rml-1 K12D12.5 Y53C12A.11 ppm-1.A mei-2 C27C12.3 zyg-11 F55A11.7 par-3 glp-1 nos-3 kin-4 ced-3 cye-1 Y43E12A.3 F19B10.5 daf-18 cey-2 nasp-2
nemp-1 R07B7.2 egg-4 ubxn-6 mip-1 rcor-1 ntl-2.2 hxk-1 F52B5.2 egg-1 zif-1 cdc-48.1 cpg-2 F54D11.3 mex-5 gln-5 gpd-1 C06A1.4 W06B4.1 gld-1 Y57A10A.31 ufd-3 K11H3.4 cyp-31A5 puf-8
